Relations of Homo sapiens SERF1A in curated interaction databases, through Pathway Commons

SERF1A interacts with ABHD16A (IntAct/BioGRID) [PMID 32296183]; APEX1 (BioGRID) [PMID 28986522]; APP (BioGRID) [PMID 21832049]; AQP6 (IntAct/BioGRID) [PMID 32296183]; CERS4 (IntAct/BioGRID) [PMID 32296183]; CRB3 (IntAct/BioGRID) [PMID 32296183]; ELOVL4 (IntAct/BioGRID) [PMID 32296183]; ELOVL7 (IntAct/BioGRID) [PMID 32296183]; GPR152 (IntAct/BioGRID) [PMID 32296183]; HTT (IntAct) [PMID 22854022]; LRRK2 (IntAct/BioGRID) [PMID 29513927]; MED4 (IntAct/BioGRID) [PMID 25281560]; PIK3R3 (IntAct/BioGRID) [PMID 18230642, 18624398]; REEP4 (IntAct/BioGRID) [PMID 32296183]; RNASEK (IntAct/BioGRID) [PMID 32296183]; SMC2 (BioGRID) [PMID 33961781]; SMC4 (BioGRID) [PMID 33961781]; SNCA (IntAct) [PMID 22854022]; SRPK1 (IntAct) [PMID 23602568]; SRPK2 (IntAct) [PMID 23602568]; TIMMDC1 (IntAct/BioGRID) [PMID 32296183]; TMEM14B (IntAct/BioGRID) [PMID 32296183]; TMX2 (IntAct/BioGRID) [PMID 32296183]; ZRANB1 (BioGRID) [PMID 35944360].